Esophageal mucosal cell, Esophagus
Homo sapiens, CellMarker 2.0

Papers: DCLK1 is detectable in plasma of patients with Barrett's esophagus and esophageal adenocarcinoma. Digestive diseases and sciences 2014 (PMID 25283374)
Tissue: Esophagus
Condition: normal

Marker genes (1):
- DCLK1 (doublecortin like kinase 1): experiment (PMID 25283374)
